rno-miR-200c-3p
Rattus norvegicus, miRDB v6.0

Method: targets predicted by MirTarget, scored from 50 to 100; a score above 80 is most likely real

Predicted targets, score 80 to 90 (111):
Matr3, Ankrd40, Elmod1, Ckap4, Ier5, Xkr6, Ulk2, Nbr1, Nup107, Ppm1b, Uba6, Tram1l1, Psip1, Sfr1, Utp11, Nfya, Mdm4, C8h11orf87, Gtf2e1, Fat3, Zfp292, Rbm26, Rab21, Mims1, Zcchc24,
Gosr2, Cnot7, Slc6a15, Pcmtd1, Mad2l1bp, Hook1, Reln, Marcks, Tsc22d2, Ttc14, Robo2, Rlig1, Pitpnm1, Slc6a1, Gem, Nup160, Pkia, Dnajb5, Tln1, Dusp1, Mboat2, Evi5, Chrdl1, Ric3, Golga7,
Kdr, Sulf1, Elavl2, St6galnac5, Atl2, Prdm1, Cacna1c, Dnajb9, Smim13, Mmgt2, Sec24a, Gata4, Ptpn12, Cep41, Nrg1, Csnk1g3, Nrbp1, Lcp2, Npc2, Epm2aip1, Srsf1, Syvn1, Rock2, Casp2, Ankrd44,
Cops8, Chsy1, Hmgb3, Tbk1, Cert1, Serinc1, Inpp4a, Mmgt1, Slc30a4, Oat, Wasf1, Ppp1r18, Nudt4, Eif2b5, Gabarapl2, Nck2, Phex, Slc19a2, Trmt9b, Scel, Hectd2, Tubb3, Slc23a1, Zfpm2, Sema6d,
Lpar1, Serpini1, Clasp2, Lrp1, Lats2, Plppr4, Gpr75, Hipk1, Rapgef2, Tent4b, Ptpn13

Predicted targets, score 90 to 100 (69):
Xkr8, Rbsn, Sesn1, Slit2, Mospd2, Slc38a2, Ndst1, Pik3ca, Sptssa, Ptpn21, Nsun6, Osbpl11, Git2, Gtf3c4, Rps6kb1, Dennd5a, Fhl1, Spryd7, Gabpa, Scd, Pdik1l, Grin2a, Rtf1, Bag5, Dpy19l1,
Hapstr1, Polr1f, Rtca, Khdrbs1, Pik3cb, Rap2c, Ap1s2, Jun, Cdk17, Slitrk1, Igsf10, Phtf2, Bap1, Tmem41b, Elmod2, Desi2, Ugt8, Ppp1r9b, Rgl1, Lhfpl6, Tubb5, Gpr158, Eloc, Mmd2, Zfp532,
Slc35a2, Mmd, Ndfip2, Mprip, Tob1, Errfi1, Cfl2, Cbr4, Fbxo33, Tfap2a, Spag9, Acsbg1, Zfand6, Arih1, Fn1, Zeb1, Gpm6a, Rnf168, Mgat2

Transcript models since retired from RefSeq, score 80 or more (6):
NM_001014170 NM_001257352 NM_001109157 NM_001109161 NM_001024787 NM_001108185
